Lymphogranuloma venereum
Homo sapiens, Enrichr library Rare Diseases AutoRIF ARCHS4 Predictions

Set type: genes associated with a disease
Resource: https://amp.pharm.mssm.edu/geneshot/

Genes (200):
ERF, ADAM8, STAT6, STK40, TFE3, TCIRG1, NACC1, DCAF15, LRP10, GNB2, ISY1-RAB43, PRELID1, PRKCSH, CCAR2, SBF1, TMEM250, ARRB2, IMPDH1, RPN1, ABCD1, SEC61A1, GANAB, ELF4, U2AF2, BCL3,
SKIC2, RER1, KHSRP, CYBA, POLRMT, NADK, OGFR, NOP9, GCN1, SENP3, LRRC59, CTDSP1, ZDHHC5, SLC4A2, ADGRE5, TRAPPC14, RAB1B, PLEKHO2, RPS6KA4, BAX, SH3BP5L, SEPTIN9, SART1, RAPGEF1, PTBP1,
WDR81, DNM2, SUN2, AKT1, P4HB, ARAP1, SH3BP1, XAB2, ARHGEF2, GMIP, PACSIN2, BAK1, TKT, NFKB2, PIM3, LAMP1, WAS, REXO1, RELB, PNPLA6, FMNL1, GAA, AP5B1, GAK, SHKBP1,
ATXN7L3, SZRD1, LILRB2, OSCAR, TPD52L2, NBEAL2, PPIF, EML3, PARP10, TAOK2, SPI1, MAPKAPK2, CLUH, CCDC71, IRAK1, NINJ1, PPP4C, ZNF787, UNC93B1, CSNK1G2, DDX54, XPO6, VASP, PES1, HNRNPL,
DHX37, FBRS, DHX34, TYK2, NELFB, CERS2, RAVER1, OAZ1, BAG6, RXRA, STXBP2, ADRM1, MAP3K11, RHOG, DIAPH1, ELL, PRKCD, IKBKG, GATAD2A, GRK6, ATAD3A, APH1A, RPS6KA1, SECTM1, WDR1,
NUCB1, PBX2, GRN, AP5Z1, LASP1, MYBBP1A, FURIN, AP1B1, CHMP4B, CAPZB, USP19, ANAPC2, SURF4, EIF4H, NCF2, PRPF19, ARHGEF18, SMARCD2, CORO1B, TNFRSF1B, GRK2, MOGS, HCK, LILRB3, EHBP1L1,
SMG5, TWF2, NCLN, STRN4, UNC13D, ZDHHC18, TNIP1, ANXA11, GRINA, TMEM259, INTS1, VARS1, HIRA, THEMIS2, MGAT1, PHRF1, CDC37, KIAA2013, TRAF7, PILRA, PPP1R18, GRB2, RAB5C, ZYX, TAGLN2,
EFHD2, PPP6R1, TGFB1, ZNF865, TRIM25, CARM1, TRIM28, CMTR1, KDM5C, SDF4, FLII, EIF4G1, MAN2B1, TAP1, RAB35, UPF1, MYO9B, CSK, LONP1, GNAI2, EIF3B, NDOR1, SBNO2, KLF16, PSMD3
